ZMAT5
Homo sapiens, miEAA, miRTarBase mature

microRNAs (31):
hsa-miR-484, hsa-miR-423-5p, hsa-miR-5192, hsa-miR-6885-5p, hsa-miR-6731-5p, hsa-miR-6738-5p, hsa-miR-377-5p, hsa-miR-486-3p, hsa-miR-766-5p, hsa-miR-7154-3p, hsa-miR-22-3p, hsa-miR-3665, hsa-miR-6894-5p, hsa-miR-3150b-3p, hsa-miR-3184-5p, hsa-miR-296-3p, hsa-miR-7847-3p, hsa-miR-6880-5p, hsa-miR-5586-3p, hsa-miR-6734-5p, hsa-miR-6721-5p, hsa-miR-3175, hsa-miR-8085, hsa-miR-328-5p, hsa-miR-4693-3p,
hsa-miR-4784, hsa-miR-765, hsa-miR-5194, hsa-miR-1914-3p, hsa-miR-558, hsa-miR-4736
